Disease: spermatogenic failure 43
Species: Mus musculus
Database: Alliance of Genome Resources disease annotations
Description: A spermatogenic failure characterized by multiple morphologic abnormalities of the flagella resulting in absence of forward motility in spermatozoa and infertility that has material basis in homozygous or compound heterozygous mutation in the SPEF2 gene on chromosome 5p13.2.
Identifier: DOID:0111917
Synonyms: SPEF2-RELATED CONDITION; SPGF43
Parent terms: is a autosomal recessive disease; is a spermatogenic failure
Evidence codes: IEA electronic annotation

Associated genes (1):
- Spef2 (sperm flagellar 2): implicated via orthology, IEA based on SPEF2 (Hsa)
